multiple myeloma
Homo sapiens, DISEASES (Jensen lab), knowledge channel; confidence from 1 to 5

A myeloid neoplasm that is located in the plasma cells in bone marrow.

Identifier: DOID:9538
Synonyms: Kahler disease; multiple myelomas; myeloma; myelomatosis; plasma cell myeloma; plasma cell myelomas
Parent terms: is a lymphoproliferative syndrome; is a myeloid neoplasm; is a vascular hemostatic disease; is a plasma cell neoplasm; is a Paraproteinemias

Genes annotated directly: confidence 5, MedlinePlus (9):
- AAMP (angio associated migratory cell protein)
- BRAF (B-Raf proto-oncogene, serine/threonine kinase)
- CCND1 (cyclin D1)
- FCRL4 (Fc receptor like 4)
- FGFR3 (fibroblast growth factor receptor 3)
- IRF4 (interferon regulatory factor 4)
- LIG4 (DNA ligase 4)
- MAF (MAF bZIP transcription factor)
- PWWP3A (PWWP domain containing 3A, DNA repair factor)
